Organism: Caenorhabditis elegans
Source: Gene Ontology annotations
Aspect: biological process
Evidence codes: IBA biological aspect of ancestor; IEA electronic annotation; IMP mutant phenotype

Genes annotated directly (17):
- amph-1 (Amphiphysin): involved in, IMP PMID:26506308
- anc-1 (Calponin-homology (CH) domain-containing protein;KASH domain-containing protein;Nuclear anchorage protein 1): involved in, IMP PMID:26506308; IBA; IEA
- clip-1 (CAP-Gly domain-containing linker protein 1 homolog): involved in, IMP PMID:26506308
- gld-2 (Poly(A) RNA polymerase gld-2;polynucleotide adenylyltransferase): involved in, IMP PMID:12239571
- lmn-1 (Lamin-1): involved in, IMP PMID:11071918
- npp-1 (Nucleoporin Nup54 alpha-helical domain-containing protein): involved in, IMP PMID:12937276
- npp-10 (Nuclear pore complex protein Nup98): involved in, IMP PMID:12937276
- npp-11 (Nsp1_C domain-containing protein): involved in, IMP PMID:12937276
- npp-13 (Nuclear pore protein): involved in, IMP PMID:12937276
- npp-19 (Nucleoporin NUP35): involved in, IMP PMID:12937276
- npp-2 (Nuclear pore complex protein Nup85): involved in, IMP PMID:12937276
- npp-20 (Protein SEC13 homolog): involved in, IMP PMID:12937276
- npp-3 (Nuclear Pore complex Protein): involved in, IMP PMID:12937276
- npp-4 (Nucleoporin p58/p45): involved in, IMP PMID:12937276
- npp-7 (RanBP2-type domain-containing protein): involved in, IMP PMID:12937276
- npp-8 (Nucleoporin Nup133/Nup155-like C-terminal domain-containing protein;Nucleoporin Nup133/Nup155-like N-terminal domain-containing protein;Nucleoporin_N domain-containing protein): involved in, IMP PMID:12937276
- npp-9 (Nuclear Pore complex Protein): involved in, IMP PMID:12937276

Further genes annotated to more specific terms (40):
- arp-6 (Actin-like protein C08B11.6)
- cdk-2 (Cyclin-dependent kinase 2;cyclin-dependent kinase)
- chmp-7 (CHMP7 winged helix domain-containing protein)
- cnep-1 (CTD nuclear envelope phosphatase 1 homolog)
- efa-6 (Exchange factor for Arf-6)
- ego-1 (RNA-directed RNA polymerase)
- emr-1 (Emerin homolog 1)
- fib-1 (rRNA 2'-O-methyltransferase fibrillarin)
- ifa-1 (Intermediate filament protein A;Intermediate filament protein ifa-1)
- ifa-3 (Intermediate filament protein ifa-3)
- ifa-4 (Intermediate filament protein ifa-4)
- ifb-1 (Intermediate filament protein ifb-1)
- ifb-2 (Intermediate filament protein ifb-2)
- ifc-1 (Intermediate filament protein ifc-1)
- ifc-2 (IF rod domain-containing protein;Intermediate Filament, C;Intermediate filament protein ifc-2)
- ifd-1 (Intermediate filament protein ifd-1)
- ifd-2 (Intermediate filament protein ifd-2)
- ifp-1 (Intermediate filament protein ifp-1)
- ima-2 (Importin subunit alpha-2)
- ima-3 (Importin subunit alpha-3)
- lem-2 (LEM protein 2)
- lem-4 (Ankyrin repeat and LEM domain-containing protein 2 homolog)
- let-92 (Serine/threonine-protein phosphatase 2A catalytic subunit)
- lpin-1 (LNS2/PITP domain-containing protein)
- mel-28 (Protein mel-28)
- mua-6 (Intermediate filament protein ifa-2)
- ncl-1 (B box-type domain-containing protein;B-box type zinc finger protein ncl-1;RING-type E3 ubiquitin transferase)
- npp-22 (Nucleoporin ndc-1)
- oma-1 (CCCH-type zinc finger protein oma-1)
- oma-2 (CCCH-type zinc finger protein oma-2)
- plk-1 (Serine/threonine-protein kinase plk-1)
- R12C12.5 (Charged multivesicular body protein 4b)
- rbm-39 (RRM domain-containing protein)
- rrp-8 (Ribosomal RNA-processing protein 8)
- tcab-1 (WD_REPEATS_REGION domain-containing protein)
- vps-20 (Charged multivesicular body protein 6)
- vps-32.1 (Charged multivesicular body protein 4b)
- vps-34 (Phosphatidylinositol 3-kinase catalytic subunit type 3)
- vps-60 (Charged multivesicular body protein 5)
- wee-1.3 (Membrane-associated tyrosine- and threonine-specific cdc2-inhibitory kinase wee-1.3)

GO term: nucleus organization
A process that is carried out at the cellular level which results in the assembly, arrangement of constituent parts, or disassembly of the nucleus.
Identifier: GO:0006997
Synonyms: nuclear organisation; nuclear organization
Parent terms: is a organelle organization
Child terms with annotated genes: nuclear envelope organization (32); nuclear pore organization (7); nucleolus organization (4); nuclear body organization (1); nuclear pore localization (14)
